Structure: tongue anterior part
Species: Mus musculus
Database: Alliance of Genome Resources curated wild-type expression
Identifier: EMAPA:37437
Parent terms: part of tongue
Aspect: anatomical structure

Genes expressed here (9):
- Krt8 (keratin 8): (TS28, RT-PCR) PMID:25256039
- Pkd2l1 (polycystic kidney disease 2-like 1): (TS28, RT-PCR) PMID:25256039
- Plcb2 (phospholipase C, beta 2): (TS28, RT-PCR) PMID:25256039
- Tas1r1 (taste receptor, type 1, member 1): (TS28, RT-PCR) PMID:25256039
- Tas1r2 (taste receptor, type 1, member 2): (TS28, RT-PCR) PMID:25256039
- Tas1r3 (taste receptor, type 1, member 3): (TS28, RT-PCR) PMID:25256039
- Tas2r105 (taste receptor, type 2, member 105): (TS28, RT-PCR) PMID:25256039
- Tbp (TATA box binding protein): (TS28, RT-PCR) PMID:25256039
- Trpm5 (transient receptor potential cation channel, subfamily M, member 5): (TS28, RT-PCR) PMID:25256039
